Organism: Rattus norvegicus
Source: Alliance of Genome Resources disease annotations
Evidence codes: IEA electronic annotation

Associated genes (1):
- Smc3 (structural maintenance of chromosomes 3): implicated via orthology, IEA based on SMC3 (Dme), SMC3 (Hsa), Smc3 (Mmu)

Disease: Cornelia de Lange syndrome 3
A Cornelia de Lange syndrome that has material basis in heterozygous mutation in the SMC3 gene on chromosome 10q25.2.
Identifier: DOID:0080507
Synonyms: CDLS3; Cornelia De Lange syndrome 3 with or without midline brain defects; SMC3-RELATED CONDITION
Parent terms: is a autosomal dominant disease; is a Cornelia de Lange syndrome
